Organism: Homo sapiens
Source: Enrichr library CellMarker 2024
Set type: marker genes of a cell type
Resource: http://bio-bigdata.hrbmu.edu.cn/CellMarker/

Genes (12):
KLF4, THY1, SOX2, CD44, NGFR, NANOG, MCAM, PTPRC, ITGAV, NT5E, PECAM1, ITGB1

Gene list: Stem Cell Periodontal Ligament Human
